Organism: Homo sapiens
Source: Gene Ontology annotations
Aspect: biological process
Evidence codes: IMP mutant phenotype

Genes annotated directly (1):
- SEMA4D (semaphorin 4D): involved in, IMP PMID:8876214

Further genes annotated to more specific terms (10):
- S100A9 (S100 calcium binding protein A9)
- CD44 (CD44 molecule (IN blood group))
- RAC2 (Rac family small GTPase 2)
- ZAP70 (zeta chain of T cell receptor associated protein kinase 70)
- MSN (moesin)
- JAM2 (junctional adhesion molecule 2)
- STK10 (serine/threonine kinase 10)
- BMP7 (bone morphogenetic protein 7)
- IL1B (interleukin 1 beta)
- S100A8 (S100 calcium binding protein A8)

GO term: leukocyte aggregation
The adhesion of one leukocyte to one or more other leukocytes via adhesion molecules.
Identifier: GO:0070486
Synonyms: immune cell aggregation; leucocyte aggregation; white blood cell aggregation; white corpuscle aggregation
Parent terms: is a leukocyte cell-cell adhesion
Child terms with annotated genes: monocyte aggregation (3); neutrophil aggregation (2); lymphocyte aggregation (5)
